Organism: Homo sapiens
Source: DSigDB
Evidence: PubChem bioassay activity

Targets (6):
- TDP1 (tyrosyl-DNA phosphodiesterase 1): Potency 20.5962 uM
- CYP1A2 (cytochrome P450 family 1 subfamily A member 2)
- ATXN2 (ataxin 2): Potency 15.8489 uM; Potency 17.7828 uM
- DRD1 (dopamine receptor D1): Potency 19.9526 uM
- CYP2D6 (cytochrome P450 family 2 subfamily D member 6 (gene/pseudogene)): Potency 3.1623 uM; Potency 6.3096 uM; Potency 15.8489 uM
- TP53 (tumor protein p53): Potency 19.9526 uM

Compound: nortriptyline
